Organism: Escherichia coli K-12
Source: Gene Ontology annotations
Aspect: cellular component
Evidence codes: IBA biological aspect of ancestor; IEA electronic annotation; IPI physical interaction

Genes annotated directly (3):
- citD: part of, IPI PMID:3555623
- citE: part of, IPI PMID:3555623; IEA; IBA
- citF: part of, IPI PMID:3555623; IEA; IBA

GO term: ATP-independent citrate lyase complex
Citrate lyase is a multienzyme complex with three constituents: the alpha subunit, citrate-ACP transferase; the beta subunit, citryl-ACP lyase; and the gamma subunit, an acyl-carrier protein which also carries the prosthetic group components. All three subunits are required for citrate lyase enzyme activity. This enzyme has only been found in bacteria.
Identifier: GO:0009346
Parent terms: is a intracellular protein-containing complex; is a catalytic complex
